Compounds and their targets, Probes & Drugs
Organism: Homo sapiens
Each line gives the genes, then the name.

FGFR3 (biochemical pActivity 6.84); FGFR4 (covalent; biochemical pActivity 8.07); FGFR2 (biochemical pActivity 7.82) -> PD168965
FGFR3 (biochemical pActivity 7.8); CYP3A4 (biochemical pActivity 5.6) -> PD134447
FGFR3 (biochemical pActivity 7.96); CYP3A4 (biochemical pActivity 6.0); CYP2C19 (biochemical pActivity 5.44) -> PD134448
FGFR3 (biochemical pActivity 8.15) -> PD129689
FGFR3 (cellular pActivity 8.75); FGFR2 (inhibitor; covalent) -> PD195214
FGFR4 (biochemical pActivity 8.32) -> PD134453
FGFR4 (biochemical pActivity 8.42) -> PD134454
FGFR4 (cellular pActivity 5.56); RPS6KB2 (cellular pActivity 5.78); TTK (inhibitor; covalent; biochemical pActivity 7.85; cellular pActivity 7.65) -> RMS-07
FGFR4 (covalent) -> PD137250
FGFR4 (covalent) -> PD168868
FGFR4 (covalent) -> PD168946
FGFR4 (covalent) -> PD168948
FGFR4 (covalent) -> PD168950
FGFR4 (covalent) -> PD168952
FGFR4 (covalent) -> PD168958
FGFR4 (covalent) -> PD168960
FGFR4 (covalent) -> PD168961
FGFR4 (covalent) -> PD168962
FGFR4 (covalent) -> PD168963
FGFR4 (covalent) -> PD168964
FGFR4 (covalent) -> PD168966
FGFR4 (covalent) -> PD168967
FGFR4 (covalent) -> PD168968
FGFR4 (covalent) -> PD234619
FGFR4 (covalent) -> PD234624
FGFR4 (covalent) -> PD234626
FGFR4 (covalent) -> PD234628
FGFR4 (covalent) -> PD234641
FGFR4 (covalent) -> PD234643
FGFR4 (covalent) -> PD234647
FGFR4 (covalent) -> PD234804
FGFR4 (covalent) -> PD234805
FGFR4 (covalent) -> PD234819
FGFR4 (covalent) -> PD235507
FGFR4 (covalent) -> PD235508
FGFR4 (covalent) -> PD235509
FGFR4 (covalent) -> PD235510
FGFR4 (covalent) -> PD235511
FGFR4 (covalent) -> PD235512
FGFR4 (covalent) -> PD235513
